# hydro-lyase activity (GO:0016836)

Organism: Caenorhabditis elegans
Source: WormEnrichr library GO Molecular Function GeneRIF Predicted zscore
Set type: genes predicted for the term from their co-expression with genes already linked to it

Genes (200):
alh-12, T03D8.6, haf-4, gst-26, F46H5.7, gas-1, smp-2, fshr-1, kola-2, T08B1.1, pmp-4, aqp-7, R102.4, adt-2, unc-27, acox-1.4, hum-8, pfn-2, ucr-2.2, nspg-9, pgp-3, F38B6.4, C29F3.7, zmp-4, B0303.11,
C05C12.4, alh-3, C46G7.2, haf-9, best-14, C14H10.3, sma-5, dhs-3, nhx-9, inx-16, pmt-1, cdr-2, hsp-25, F17C11.12, lbp-6, F35C8.5, AC3.5, R07E3.1, nspg-7.1, oac-46, ptr-24, ctl-2, spin-1, rcs-1, daf-22,
gcp-2.1, Y12A6A.1, gpd-3, C05D12.3, asg-2, gba-1, ZK809.8, pmp-2, K04A8.1, nep-22, C01B10.3, PDB1.1, zipt-13, nkb-3, csq-1, aagr-1, R09H10.5, vha-20, clec-83, inx-15, atic-1, asp-5, C23H3.2, K09E2.3, ugt-48,
C52D10.3, F56F10.1, clec-160, bcat-1, acs-5, nspg-6, oatr-1, dhcr-24, itx-1, C18E9.9, mct-4, fat-6, cgr-1, mua-6, ads-1, eppl-1, T21C9.6, clec-56, tdo-2, acs-14, F55A11.6, trak-1, zig-12, ttr-18, bbln-1,
hmit-1.3, ampd-1, lys-8, nspg-14, gly-8, dsc-4, mxl-3, mlt-3, bas-1, asb-2, R10H10.3, mct-3, pacs-1, C05D2.8, atn-1, Y54E10A.17, ZK1320.3, idhg-2, cpz-2, dhs-28, gst-36, tmem-135, zipt-2.1, hpo-34, tba-4,
cbp-3, catp-7, W10C8.5, ptr-14, math-20, scav-1, hpd-1, C38H2.2, kola-5, cdr-6, ttr-41, pcp-1, Y32F6A.4, fbxa-156, ZK1320.2, C18B2.5, fdr-1, K09G1.1, Y43C5A.2, mlc-1, spig-11, dct-6, far-8, vha-6, vha-15,
ZK1058.9, F56D5.6, ZK1321.4, ugt-17, F09B12.3, ipla-7, ges-1, gyg-1, acs-22, gcst-1, nrfl-1, nspg-10, got-1.2, alp-1, strt-10, ucr-2.1, gpd-2, ttr-46, vha-16, gta-1, T28F3.8, acds-10, pcp-3, ifd-1, test-1,
hpo-6, pho-1, ifb-1, tre-3, act-5, nhx-2, C55A6.12, Y54F10AM.8, lec-5, Y7A5A.1, clec-63, pxmp-4, ctsa-3.1, ras-2, B0302.5, exc-15, F16F9.4, nspg-13, C26B9.5, apy-1, T02C5.1, glt-1, mans-2, maph-1.1, nlt-1
